# MP_ABNORMAL_TENDON_MORPHOLOGY

Organism: Mus musculus
Source: MSigDB 2026.2.Mm, Mammalian Phenotype Ontology

any structural anomaly of the fibrous bands or cords of connective tissue at the ends of muscle fibers that attach muscles to bones and other structures

Members (32):
Col1a1, Adamts2, Ptch1, Pax9, Slit3, Kif7, Fbn1, Mecom, Ids, Atp7a, Lox, Bgn, Col6a3, Mkx, Efemp2, Gata4, Fmod, Scx, Lum, Bmal1, Enpp1, Cibar1, Col14a1, Plod2, Col1a2,
Dcn, Tnmd, P3h1, Thbs2, Pcolce, Ank, Comp

Exact source: MP:0005503
